Organism: Schizosaccharomyces pombe
Source: PomBase single-locus phenotype annotations

Genes whose perturbation gives this phenotype (21):
- drc1 (DNA replication preinitiation complex assembly protein): drc1+ (wild_type, Knockdown, microscopy) PMID:11937031
- mis15 (kinetochore protein Mis15): mis15-68 (amino_acid_mutation, Not assayed or wild type, microscopy) PMID:15369671
- bir1 (survivin Bir1): bir1+ (wild_type, Overexpression, microscopy) PMID:11554922
- mcl1 (DNA polymerase alpha accessory factor Mcl1): mcl1delta (deletion, microscopy) PMID:25669599
- mis18 (kinetochore protein Mis18): mis18delta (deletion, microscopy) PMID:15369671; mis18-262 (amino_acid_mutation, Not assayed or wild type, microscopy) PMID:15369671
- nnf1 (MIS12/MIND complex subunit Nnf1): nnf1-495 (amino_acid_mutation, Not assayed or wild type, microscopy) PMID:17352737
- byr4 (two-component GAP Byr4): byr4delta (deletion, microscopy) PMID:8682866
- hrp1 (CENP-A chaperone, CHD family Hrp1): hrp1delta (deletion, microscopy) PMID:15908586; hrp1+ (wild_type, Overexpression, microscopy) PMID:10756203
- mis16 (histone H4 chaperone, CENP-A recruiting complex CENP-A chaperone Mis16): mis16-53 (unknown, Not assayed or wild type, microscopy) PMID:15369671
- mis14 (MIS12/MIND complex Mis14/Nsl1): mis14-271 (amino_acid_mutation, Not assayed or wild type, microscopy) PMID:15369671
- ams2 (GATA-type transcription factor Ams2): ams2::ura4 (disruption, Null, microscopy) PMID:12535531
- mis19 (protein Mis19): mis19-1 (amino_acid_mutation, Not assayed or wild type, microscopy) PMID:24774534
- psf2 (GINS complex subunit Psf2): psf2delta (deletion, microscopy) PMID:16199877
- ask1 (DASH complex subunit Ask1): ask1delta (deletion, microscopy) PMID:16079914
- mis6 (centromere connector protein mis6): mis6-302 (amino_acid_mutation, microscopy) PMID:7865880; mis6+ (wild_type, Knockdown, microscopy) PMID:39378339; mis6-302 (amino_acid_mutation, Not assayed or wild type, microscopy) PMID:18362178; 1 more
- mis12 (MIS12/MIND complex Mis12): mis12-537 (amino_acid_mutation, microscopy) PMID:7865880; mis12-537 (amino_acid_mutation, Not assayed or wild type, microscopy) PMID:18362178; mis12-537 (amino_acid_mutation, Not assayed or wild type, microscopy) PMID:26581324
- mis17 (kinetochore protein Mis17): mis17-362 (amino_acid_mutation, Not assayed or wild type, microscopy) PMID:15369671; mis17-362 (amino_acid_mutation, Not assayed or wild type, microscopy) PMID:30967422
- fas2 (fatty acid synthase alpha subunit Fas2): fas2delta (deletion, microscopy) PMID:8769419
- alm1 (nucleoporin Alm1): alm1delta (deletion, cell growth assay) PMID:28974540
- mhf1 (protein mhf1): mhf1delta (deletion, microscopy) PMID:25669599
- cnp1 (centromere-specific histone H3 CENP-A): cnp1delta (deletion, microscopy) PMID:10864871

Phenotype: large and small daughter nuclei, with unequal mitotic sister chromatid segregation
A mitosis phenotype observed in the vegetative growth phase of the life cycle in which a cell undergoes unequal mitotic sister chromatid segregation, and as a result the nucleus divides unequally to produce one daughter nucleus that is larger than the other.
Identifier: FYPO:0000284
Synonyms: complete but unequal mitotic sister chromatid segregation forming large and small daughter nuclei; large and small daughter nuclei, with complete but unequal mitotic sister chromatid segregation; large and small daughter nuclei, with unequal mitotic chromosome segregation; large and small daughter nuclei, with unequal mitotic sister chromatid segregation, during vegetative growth
Parent terms: is a large and small daughter nuclei
